Relations of Homo sapiens GPS2 in curated interaction databases, through Pathway Commons

GPS2 interacts with ACTMAP (IntAct/BioGRID) [PMID 32296183]; ACTR10 (IntAct/BioGRID) [PMID 26186194, 28514442, 33961781]; ACTR1B (IntAct/BioGRID) [PMID 28514442]; AKAP8L (IntAct/BioGRID) [PMID 32296183]; ANKRD11 (IntAct/BioGRID) [PMID 26186194, 28514442, 33961781]; ANKRD12 (BioGRID) [PMID 33961781]; AR (IntAct/BioGRID) [PMID 33640491]; ARMC8 (IntAct/BioGRID) [PMID 26186194, 28514442, 33961781]; ATF4 (IntAct/BioGRID/HPRD) [PMID 16189514, 25416956, 29892012, 32296183]; ATF5 (IntAct/BioGRID) [PMID 32296183]; ATP5IF1 (BioGRID) [PMID 33961781]; BAG4 (IntAct/BioGRID) [PMID 32296183]; BRD4 (IntAct) [PMID 22761572]; BRME1 (IntAct/BioGRID/HPRD) [PMID 16189514]; CCNA1 (BIND/BioGRID/HPRD) [PMID 15159402]; CDC5L (IntAct) [PMID 20467437]; CEP63 (IntAct) [PMID 31413325]; CHD3 (IntAct/BioGRID/HPRD) [PMID 16169070]; CNOT2 (IntAct/BioGRID) [PMID 16712523]; CORO2A (HPRD) [PMID 12628926]; CREB1 (IntAct/BioGRID) [PMID 26186194, 28514442]; CUL4B (BioGRID) [PMID 34026424]; CYSRT1 (IntAct/BioGRID) [PMID 32296183]; CYTH1 (BioGRID) [PMID 33961781]; CYTH3 (IntAct/BioGRID) [PMID 26186194, 28514442, 33961781].
GPS2 interacts with DAPK3 (IntAct/BioGRID) [PMID 26186194, 28514442, 33961781]; DAZAP2 (IntAct/BioGRID) [PMID 32296183]; DBNL (BioGRID) [PMID 17353931]; DCTN3 (IntAct/BioGRID) [PMID 26186194, 28514442, 33961781]; DCTN4 (IntAct/BioGRID) [PMID 26186194, 28514442]; DCTN6 (IntAct/BioGRID) [PMID 26186194, 28514442, 33961781]; DTX2 (BioGRID) [PMID 35198878]; E2F1 (BIND) [PMID 12629508]; EGLN3 (BioGRID) [PMID 26972000]; EML4 (BioGRID) [PMID 33961781]; EP300 (BioGRID/HPRD) [PMID 10846067]; FAM168B (IntAct/BioGRID) [PMID 32296183]; FHIP1B (IntAct) [PMID 34882091]; FHL5 (IntAct/BioGRID) [PMID 32296183]; FOXK1 (IntAct/BioGRID) [PMID 25609649, 26186194, 28514442, 33961781]; FOXK2 (IntAct/BioGRID) [PMID 26186194, 28514442, 33961781]; FOXL1 (IntAct/BioGRID) [PMID 35140242]; GATA4 (BioGRID) [PMID 35182466]; GID4 (IntAct/BioGRID) [PMID 26186194, 28514442, 33961781]; GID8 (IntAct/BioGRID) [PMID 26186194, 28514442]; GOLGA2 (IntAct/BioGRID/HPRD) [PMID 16169070]; GUSBP5 (BioGRID) [PMID 33961781]; H4C1 (BioGRID) [PMID 30804502]; H4C11 (BioGRID) [PMID 30804502]; H4C12 (BioGRID) [PMID 30804502].
GPS2 interacts with H4C13 (BioGRID) [PMID 30804502]; H4C14 (BioGRID) [PMID 30804502]; H4C15 (BioGRID) [PMID 30804502]; H4C16 (BioGRID) [PMID 30804502]; H4C2 (BioGRID) [PMID 30804502]; H4C3 (BioGRID) [PMID 30804502]; H4C4 (BioGRID) [PMID 30804502]; H4C5 (BioGRID) [PMID 30804502]; H4C6 (BioGRID) [PMID 30804502]; H4C8 (BioGRID) [PMID 30804502]; H4C9 (BioGRID) [PMID 30804502]; HDAC1 (IntAct/DIP/BioGRID) [PMID 17895379]; HDAC3 (IntAct/DIP/BioGRID/HPRD) [PMID 11931768, 12628926, 16980585, 17895379, 21258344, 23752268 and 5 more]; HDAC4 (BioGRID) [PMID 27684187]; HDAC5 (BioGRID/HPRD) [PMID 11931768, 21081666]; HNF1B (IntAct/BioGRID) [PMID 35140242]; HNF4A (IntAct/BioGRID) [PMID 17895379, 35140242]; HNRNPH1 (IntAct/BioGRID) [PMID 32296183]; HOXA1 (IntAct/BioGRID) [PMID 32296183]; INTS11 (IntAct/BioGRID) [PMID 32296183]; KLF3 (IntAct/BioGRID) [PMID 35140242]; KRT27 (IntAct/BioGRID) [PMID 32296183]; KRT31 (IntAct/BioGRID) [PMID 25416956, 32296183]; KRT34 (IntAct/BioGRID) [PMID 32296183]; KRT36 (IntAct/BioGRID) [PMID 32296183].
GPS2 interacts with KRTAP11-1 (IntAct/BioGRID) [PMID 32296183]; KRTAP13-2 (IntAct/BioGRID) [PMID 32296183]; KRTAP3-1 (IntAct/BioGRID) [PMID 32296183]; KRTAP3-3 (IntAct/BioGRID) [PMID 32296183]; KRTAP6-1 (IntAct/BioGRID) [PMID 32296183]; KRTAP6-2 (IntAct/BioGRID) [PMID 32296183]; KRTAP6-3 (BioGRID) [PMID 32296183]; LHX4 (IntAct/BioGRID) [PMID 35140242]; MAEA (BioGRID) [PMID 26186194, 33961781]; MAP3K7CL (IntAct/BioGRID/HPRD) [PMID 16189514]; MAPK1 (BioGRID) [PMID 33961781]; MAPK3 (IntAct/BioGRID) [PMID 26186194, 28514442, 33961781]; MKLN1 (IntAct/BioGRID) [PMID 26186194, 28514442]; MSH4 (BioGRID/HPRD) [PMID 16122992]; MSH5 (BioGRID/HPRD) [PMID 16122992]; MYC (BioGRID) [PMID 35013218]; NANOG (BioGRID) [PMID 26687479]; NCOR1 (BIND/IntAct/BioGRID/HPRD) [PMID 11931768, 12628926, 14527417, 26186194, 28514442, 33961781]; NCOR2 (IntAct/DIP/BioGRID/HPRD) [PMID 11931768, 21240272, 24943844, 26186194, 28514442, 33961781]; NDOR1 (IntAct/BioGRID) [PMID 32296183]; NFIA (IntAct/BioGRID) [PMID 35140242]; NFIC (IntAct/BioGRID) [PMID 35140242]; NINL (IntAct/BioGRID) [PMID 26638075]; NR0B2 (IntAct/DIP/BioGRID) [PMID 17895379]; NR1H4 (BioGRID) [PMID 17895379].
GPS2 interacts with NR5A2 (BioGRID) [PMID 17895379]; OIP5 (IntAct/BioGRID) [PMID 32296183]; PAX2 (IntAct/BioGRID) [PMID 35140242]; PAX6 (IntAct/BioGRID) [PMID 35140242]; PAX7 (IntAct/BioGRID) [PMID 35140242]; PAX8 (IntAct/BioGRID) [PMID 35140242]; PAX9 (IntAct/BioGRID) [PMID 35140242]; PBK (IntAct/BioGRID/HPRD) [PMID 16169070]; POU2AF1 (IntAct/BioGRID) [PMID 32296183]; PPARG (IntAct/BioGRID) [PMID 17895379, 35140242]; PPFIA1 (IntAct/BioGRID) [PMID 26186194, 28514442, 33961781]; PPFIA3 (IntAct/BioGRID) [PMID 26186194, 28514442, 33961781]; PRMT6 (BioGRID) [PMID 26070566]; PRR22 (BioGRID) [PMID 32296183]; RALBP1 (IntAct/BioGRID) [PMID 21516116, 25416956, 28514442, 31980649, 32296183, 33961781]; RANBP10 (BioGRID) [PMID 26186194]; RB1 (BIND) [PMID 12629508]; RBPMS (IntAct/BioGRID) [PMID 25416956]; RCOR1 (BioGRID) [PMID 35831314]; RMND5A (BioGRID) [PMID 26186194]; SCRIB (IntAct) [PMID 23853584]; SESTD1 (IntAct/BioGRID) [PMID 25416956, 31515488, 32296183]; SETDB1 (IntAct/BioGRID/HPRD) [PMID 16169070]; SIN3A (BioGRID) [PMID 17210713]; SMUG1 (IntAct/BioGRID) [PMID 32296183].
GPS2 interacts with SOX10 (IntAct/BioGRID) [PMID 35140242]; SOX15 (IntAct/BioGRID) [PMID 35140242]; SOX17 (IntAct/BioGRID) [PMID 35140242]; SOX2 (IntAct/BioGRID) [PMID 35140242]; SP7 (IntAct/BioGRID) [PMID 35140242]; SPDL1 (IntAct/BioGRID/HPRD) [PMID 16169070]; SUPT5H (BioGRID) [PMID 29395067]; TBL1X (BIND/IntAct/DIP/BioGRID/HPRD) [PMID 11931768, 12628926, 21240272, 24943844, 26070566, 26186194 and 2 more]; TBL1XR1 (IntAct/BioGRID/HPRD) [PMID 11931768, 12628926, 21258344, 26186194, 28514442, 33961781]; TBL1Y (IntAct/BioGRID) [PMID 28514442, 33961781]; TBXT (IntAct/BioGRID) [PMID 35140242]; TFIP11 (IntAct/BioGRID) [PMID 25416956, 32296183]; THRA (BioGRID) [PMID 17242407]; THRB (BioGRID) [PMID 17242407]; TIPARP (BioGRID) [PMID 35439318]; TLE3 (BioGRID) [PMID 37689310]; TP53 (BIND/BioGRID/HPRD) [PMID 11486030]; TP53BP2 (BioGRID) [PMID 32296183]; TRIM25 (IntAct) [PMID 23853584]; TRIM68 (IntAct/BioGRID) [PMID 26186194, 28514442, 33961781]; TRIP6 (IntAct/BioGRID) [PMID 32296183]; UBTD2 (IntAct/BioGRID) [PMID 32296183]; VPS37C (IntAct/BioGRID) [PMID 32296183]; WDR87 (BioGRID) [PMID 33961781]; XPO1 (BioGRID) [PMID 26673895].
GPS2 interacts with YPEL5 (BioGRID) [PMID 26186194].
GPS2 is in a complex with CORO2A (CORUM) [PMID 12628926, 14527417]; HDAC3 (CORUM) [PMID 11931768, 12628926, 14527417]; KDM4A (CORUM) [PMID 14527417]; KIF11 (CORUM) [PMID 14527417]; MSH4 (CORUM) [PMID 16122992]; MSH5 (CORUM) [PMID 16122992]; NCOR1 (CORUM) [PMID 11931768, 12628926, 14527417]; NCOR2 (CORUM) [PMID 12628926]; TBL1X (CORUM) [PMID 11931768, 12628926, 14527417]; TBL1XR1 (CORUM) [PMID 11931768, 12628926, 14527417]; TRIM33 (CORUM) [PMID 14527417]; ZBTB33 (CORUM) [PMID 14527417].